purine nucleoside biosynthetic process
Rattus norvegicus, Gene Ontology annotations

The chemical reactions and pathways resulting in the formation of any purine nucleoside, one of a family of organic molecules consisting of a purine base covalently bonded to a sugar ribose (a ribonucleoside) or deoxyribose (a deoxyribonucleoside).

Identifier: GO:0042451
Synonyms: purine nucleoside anabolism; purine nucleoside biosynthesis; purine nucleoside formation; purine nucleoside synthesis
Parent terms: is a nucleoside biosynthetic process; is a purine nucleoside metabolic process; is a purine-containing compound biosynthetic process
Child terms with annotated genes: purine ribonucleoside biosynthetic process (7)
Aspect: biological process
Evidence codes: IDA direct assay

Genes annotated directly (1):
- Adss1 (adenylosuccinate synthase 1): involved in, IDA PMID:3759987

Further genes annotated to more specific terms (7):
- Adk (adenosine kinase)
- Hprt1 (hypoxanthine phosphoribosyltransferase 1)
- Ak1 (adenylate kinase 1)
- Aprt (adenine phosphoribosyl transferase)
- Nt5e (5' nucleotidase, ecto)
- Pgm2 (phosphoglucomutase 2)
- Ada (adenosine deaminase)
